Organism: Macaca mulatta
Source: Gene Ontology annotations
Aspect: biological process
Evidence codes: IEA electronic annotation

Genes annotated directly (1):
- ABI3BP (ABI family member 3 binding protein): involved in, IEA

GO term: negative regulation of connective tissue replacement involved in inflammatory response wound healing
Any process that stops, prevents or reduces the frequency, rate or extent of wound healing connective tissue replacement, which may be replaced with fibrotic material, that occurs as part of an inflammatory response.
Identifier: GO:1904597
Synonyms: down regulation of connective tissue replacement involved in inflammatory response wound healing; down-regulation of connective tissue replacement involved in inflammatory response wound healing; downregulation of connective tissue replacement involved in inflammatory response wound healing
Parent terms: is a negative regulation of connective tissue replacement
Regulates: negatively regulates connective tissue replacement involved in inflammatory response wound healing
